establishment of protein localization to peroxisome
Homo sapiens, Harmonizome dataset GO Biological Process Annotations

The directed movement of a protein to a specific location in a peroxisome. (Gene Ontology, GO_0072663)

Link: http://amigo.geneontology.org/amigo/term/GO:0072663
Set type: biological process
Association: gene-biological process associations from curated gene annotations
Measurement: association by literature curation

Genes (16):
PEX7 ZFAND6 PEX2 PEX6 PEX26 PEX16 PEX14 PEX19 PEX1 LONP2 RAB8B PEX3 PEX12 PEX10 PEX5 PEX5L
